Organism: Rattus norvegicus
Source: SMPDB, Enrichment Map gene sets
Note: members projected from human orthologs

Genes (3):
Ace, Agt, Ren

Pathway: Quinapril Action Pathway
Identifier: SMP0000153
